Organism: Caenorhabditis elegans
Source: TFLink, small- and large-scale evidence

Targets (29):
- mtcu-2 (Protein MTO1 homolog, mitochondrial)
- lig-4 (DNA ligase IV)
- ced-5 (Dedicator of cytokinesis protein 1)
- cnk-1 (Connector enhancer of kinase suppressor of ras)
- ears-2 (Nondiscriminating glutamyl-tRNA synthetase EARS2, mitochondrial)
- sec-15 (Exocyst complex component 6)
- cdc-48.1 (Transitional endoplasmic reticulum ATPase homolog 1)
- eel-1 (HECT-type E3 ubiquitin transferase)
- rpl-18A (Large ribosomal subunit protein eL20)
- lev-9 (Protein lev-9)
- dhs-8 (SDR family NAD(P)-dependent oxidoreductase)
- mog-4 (putative pre-mRNA-splicing factor ATP-dependent RNA helicase mog-4)
- prp-19 (Pre-mRNA-processing factor 19)
- emb-1 (Anaphase-promoting complex subunit emb-1)
- rpl-3 (Large ribosomal subunit protein uL3)
- ari-1.4 (Ariadne domain-containing protein;RBR-type E3 ubiquitin transferase)
- chst-1 (Carbohydrate sulfotransferase chst-1)
- twk-5 (Potassium channel domain-containing protein)
- mom-1 (Protein-serine O-palmitoleoyltransferase porcupine)
- tasp-1 (TASPase homolog)
- egg-5 (Inactive protein-tyrosine phosphatase egg-5)
- wrt-3 (Warthog protein 3)
- rpl-15 (Large ribosomal subunit protein eL15)
- nduf-9 (NADH dehydrogenase)
- akap-17A (RRM domain-containing protein)
- rpl-35 (Large ribosomal subunit protein uL29)
- cyc-2.1 (Cytochrome c 2.1)
- spe-48 (UBA domain-containing protein)
- ahsa-1 (Activator of Hsp90 ATPase AHSA1-like N-terminal domain-containing protein)

Transcription factor: rec-8 (Meiotic recombination protein rec-8)
